FMO3 (Homo sapiens): relations recorded in curated interaction databases

FMO3 interacts with CLEC10A (IntAct/BioGRID) [PMID 32296183]; CREB3 (IntAct/BioGRID) [PMID 25910212, 31515488]; NRAS (BioGRID) [PMID 33961781]; SACM1L (IntAct/BioGRID) [PMID 32296183]; SGSM3 (IntAct/BioGRID) [PMID 32296183].